Organism: Mus musculus
Source: Mouse Genome Informatics, Mammalian Phenotype annotations of single-gene genotypes

Genes whose perturbation gives this phenotype (1):
- Aldh3a2: Aldh3a2<tm1b(EUCOMM)Wtsi>/Aldh3a2<tm1b(EUCOMM)Wtsi> PMID:27053112

Phenotype: decreased aldehyde dehydrogenase activity
increased ability to catalyze the oxidation (dehydrogenation) of aldehydes.
Identifier: MP:0020016
Parent terms: is a abnormal aldehyde dehydrogenase activity
